Organism: Homo sapiens
Source: ChEA3 tissue library, osteoblast
Content: genes co-expressed with the factor in samples of this tissue

Co-expressed genes (300):
SNX13, DMXL1, CPLANE1, TRPM7, BRWD1, ATM, HMBOX1, ACAP2, RAB11FIP1P1, VPS13C, TOGARAM1, BLTP1, ZNF780B, VPS50, ZNF417, SPG11, DENND4C, EXOC4, FRS2, RESF1, VPS41, SWT1, WDFY3, DST, TCP11L2,
VPS13D, ANKIB1, INO80D, FBXL4, JMY, RB1CC1, DNAJC13, ANKRD36, PFKFB2, ZBTB20, NBAS, FBXO25, TULP4, KIF27, MLH3, HIPK3, ZNF91, SLC30A7, ZNF570, ARHGAP12, LRBA, USP34, SLFN5, ANKRD44, SETX,
KANSL1L, CDK13, DSEL, ZNF652, LYST, ATG2B, DENND4A, UBR2, SKIC3, ZBTB37, OSBPL8, BIRC6, TBL1XR1, SHPRH, STXBP5, TTC34, ZBED6, ZBTB41, HERC1, VPS8, DYNC2H1, TBC1D12, JMJD1C, ZNF638, VCPIP1,
ANKRD36C, WDR7, ZYG11B, ZSCAN31, SLC49A4, ZNF808, CCDC171, PARGP1, HAPSTR1, KLHL24, CREBRF, CHIC1, POFUT3, PTPN4, PCNX2, PTEN, WASHC4, KIAA0825, MKLN1, ZNF573, RIMKLBP2, MAF, ATL3, CEP162, SLC39A9,
VPS13B, RALGAPA1, LRRC37B, PIKFYVE, KMT2C, HECTD1, CLIP4, ANKAR, FMO5, MIER1, EPS15, ZNF737, ZNF221, DSE, TRIM13, ZNF624, TDRD3, BBS9, BTBD8, CHD9, HSPE1P26, AC000367.1, GCSAML, CATSPERT, SYDE2,
HSPD1P11, AP000769.1, BICC1, RP11-317B17.4, GPC6, RP11-403I13.4, UVRAG, ATP6V1A, MGA, ANKRD10, MINDY4, TNKS, PIAS2, ZNF436, ATF2, KCTD18, ZFYVE9, CEP350, DMXL2, RUFY3, MACF1, ZNF484, MIB1, GDAP2, FAM151B,
CTBP2P8, LRRC37A16P, ADGB, ZZZ3, BRD10, MYCBP2, TRAPPC8, RBMS3, LRIG2, ZNF708, PDP1, SLC35F5, RNF169, DENND1B, KIDINS220, EFCAB13, RP11-484L7.2, UNC5C, NCOA2, UTRN, FAM185A, ZNF776, ZSCAN20, OR7E2P, ATMIN,
TRPS1, PYGO1, N4BP2L2, HECA, MYO9A, ABCA7, MPDZ, CSPG4P10, USP9X, ESR1, XRN1, KCND2, DOP1A, ZNF141, ZNF805, SOX4, PCNX4, NSMAF, ZNF236, SHOC1, UBN2, FAM76A, NEK11, ANKRD36B, ZXDB,
TMEM106B, ZBTB44, MED13, SCYL3, RAP2A, GPATCH2L, INSR, TMEM135, LNPEP, ZMYM2, SMG1P1, UBE2D3P3, BMS1P22, SLC4A7, RP11-792A8.3, UBE4A, ZC3H11A, ZNF148, ZNF717, ZSCAN23, SAYSD1, AC092881.1, AC013264.1, SMG1P3, RASAL2,
TECRL, FNIP1, PPP1R17, BRAF, USP32, HBP1, IL7, PCMTD1, STX17, GGNBP1, FRRS1, NEK10, HLA-DPB2, PRSS23, ZNF510, RC3H1, PIK3C2A, MTRNR2L12, DPYSL2, ARFGEF2, TIGD1, OMG, RP11-274B21.1, TAS2R30, CHCHD4P5,
PTPN14, FZD5, ERCC6L2, SLCO4C1, SPATA31G1, MTRNR2L1, APPBP2, RP11-19G24.2, GPATCH2, B3GAT1, GNS, ZNF772, BAZ2B, GRAMD4P7, N4BP2, RP1-37M3.8, SELENOP, DDHD1, MTRNR2L13, RSU1P3, KATNBL1P2, PRDM5, DYRK1A, AC004945.1, DNAH7,
SERINC5, MTRNR2L10, RP11-353N4.5, RP11-430H12.2, KCNJ13, TRIM17, LONRF2P1, CSPG4P11, ZNF623, UBR5, IFT70A, MTRNR2L8, SMG1, BTBD18, RPS3AP42, AP000857.2, VWA8, TMEM14EP, OR3D1P, RPS26P5, AC083875.2, RP11-453N18.1, TRAPPC2P2, NFU1P2, RP11-5N19.3

Transcription factor: ZNF836 (zinc finger protein 836)
